Organism: Drosophila melanogaster
Source: Gene Ontology annotations
Aspect: biological process
Evidence codes: IBA biological aspect of ancestor; IDA direct assay; IEA electronic annotation; IMP mutant phenotype; IPI physical interaction

Genes annotated directly (4):
- GABPI (beta4GalNAcTB pilot): involved in, IDA PMID:19139268
- Arl5 (ADP-ribosylation factor-like 5): involved in, IMP PMID:25795912; IBA; IEA
- Arl1 (ADP ribosylation factor-like 1): involved in, IDA PMID:22291037; IPI with Sec71 PMID:22291037
- Cog7 (Component of oligomeric golgi complex 7): involved in, IDA PMID:28883096

GO term: protein localization to Golgi membrane
A process in which a protein is transported to, or maintained in, a location within a Golgi membrane.
Identifier: GO:1903292
Synonyms: protein localisation in Golgi membrane; protein localisation to Golgi membrane; protein localization in Golgi membrane
Parent terms: is a protein localization to Golgi apparatus; is a protein localization to membrane
